regulation of mitotic spindle organization
Candida dubliniensis CD36, Gene Ontology annotations

Any process that modulates the rate, frequency or extent of the assembly, arrangement of constituent parts, or disassembly of the microtubule spindle during a mitotic cell cycle.

Identifier: GO:0060236
Synonyms: regulation of mitotic spindle organisation
Parent terms: is a regulation of spindle organization
Regulates: regulates mitotic spindle organization
Child terms with annotated genes: regulation of mitotic spindle elongation (spindle phase three) (1); regulation of mitotic spindle assembly (1)
Aspect: biological process
Evidence codes: IEA electronic annotation

Genes annotated directly (1):
- CDC24 (Rho family guanine nucleotide exchange factor): acts upstream of or within, IEA

Further genes annotated to more specific terms (2):
AFL1, CD36_72430
